microRNA set: GO0007589 body fluid secretion
Species: Mus musculus
Database: miEAA, miRWalk GO mature

microRNAs (3):
mmu-miR-149-5p, mmu-miR-15a-5p, mmu-miR-34b-5p
